Organism: Rattus norvegicus
Source: miEAA, GO Annotations indirect mature

microRNAs (1):
- rno-miR-29b-3p

microRNA set: aorta smooth muscle tissue morphogenesis (GO:0060414)
